# Pancreatic Ductal Adenocarcinoma

Organism: Homo sapiens
Source: Harmonizome dataset DisGeNET Gene-Disease Associations
Set type: disease
Association: gene-disease associations curated from genetic association studies
Measurement: genetic association by data aggregation from genome-wide association and other genetic association studies

A pancreas adenocarcinoma that derives_from pancreatic duct cells. (Human Disease Ontology, DOID_3498)

Genes (849):
ABCA12, ABCB5, ABCC4, ABCD2, ABCG2, ABLIM2, ABO, ACACB, ACE, ACE2, ACKR3, ACOT9, ACR, ACTB, ACVRL1, ADA, ADAM11, ADAM15, ADAM17, ADAM19, ADAM8, ADAM9, ADCYAP1R1, ADIPOQ, ADM,
ADRA1A, ADRA2B, ADRB2, AGO2, AGR2, AGTR2, AHNAK, AHNAK2, AKAP12, AKR1B10, AKT1, AKT2, ALB, ALK, ALPG, AMFR, ANLN, ANO1, ANO6, ANXA1, ANXA2, AP2A1, APC, APEX1, APOC1,
APOE, APP, APRT, AQP1, AQP3, AQP5, AREG, ARG1, ARG2, ARHGAP15, ARHGEF10, ARHGEF15, ARHGEF28, ARHGEF7, ARID1A, ARR3, ARSA, ASCC1, ASH2L, ASPH, ASS1, ATM, ATN1, ATP6AP2, ATRX,
AXIN1, AXL, AZGP1, B3GALNT1, BAG3, BAP1, BBC3, BCL2, BDNF, BECN1, BGLAP, BHLHE40, BMI1, BRAF, BRCA1, BRCA2, BRD4, BRS3, BTF3, BTG1, BUB1, C1QBP, CADM1, CADM4, CALR,
CAMP, CASR, CASZ1, CAV1, CBX7, CCDC51, CCDC68, CCKBR, CCL18, CCL2, CCL5, CCN1, CCN2, CCN4, CCND1, CCND3, CCNG1, CCR2, CD151, CD24, CD274, CD276, CD36, CD40, CD44,
CD82, CDC20, CDC25B, CDCA5, CDH1, CDH15, CDH2, CDH3, CDK1, CDK4, CDK5, CDK5R1, CDKN1A, CDKN2A, CDX2, CEACAM1, CEACAM5, CEACAM6, CEBPB, CEL, CEMIP, CES2, CFB, CFTR, CHEK1,
CHEK2, CHGA, CHKA, CHRM3, CHRNA4, CHST15, CHUK, CIP2A, CKAP4, CLCA1, CLDN1, CLDN4, CLDN7, CLIC3, CLIC4, CLOCK, CLPTM1L, CNN2, COASY, COL11A2, COL1A1, COL6A3, COL9A1, COL9A2, COL9A3,
COMMD3-BMI1, COMMD7, COMP, COPS6, COX5A, COX8A, CPB1, CPEB4, CPOX, CRABP2, CRKL, CRP, CSF2, CSF3, CSK, CST7, CSTA, CTLA4, CTNNB1, CTSE, CTTN, CUX1, CX3CR1, CXADR, CXCL10,
CXCL12, CXCL8, CXCL9, CXCR2, CXCR3, CXCR4, CXCR6, CYBB, CYP1B1, CYP3A5, CYP4F2, CYP4F3, DAG1, DAXX, DCK, DCLK1, DCLRE1C, DCTN4, DCTN6, DCX, DDR1, DECR1, DEK, DEPTOR, DESI2,
DHX58, DKK1, DKK2, DKK3, DLC1, DLEC1, DLL4, DNER, DNMT1, DNMT3A, DPEP1, DPYSL3, DRD2, DTNBP1, DUOX2, DUSP2, DYNLL1, DYRK1A, DYRK1B, E2F1, EDNRA, EFNB2, EGF, EGFR, EGLN3,
EHF, EI24, EIF4A1, EIF4A2, EIF4EBP1, EIF4G1, EIF5A, EIF5A2, EIF6, ELAVL2, EMB, ENG, ENO1, EPAS1, EPCAM, EPHA3, EPHB2, EPO, EPS8, ERBB2, ERBB3, ESR1, ESR2, ESRP1, ETS1,
EYA4, EZH2, EZR, F2RL1, F3, FABP5, FAP, FAS, FASN, FASTKD2, FBP1, FBXW7, FCN2, FERMT2, FEZF1, FGF10, FGF7, FGFR1, FGFR2, FGFR4, FLOT2, FN1, FOLH1, FOLR1, FOLR2,
FOXA1, FOXA2, FOXB2, FOXC1, FOXC2, FOXL1, FOXM1, FOXO1, FOXO3, FOXP1, FOXP3, FRAT1, FUT8, FXYD3, GAB2, GABPA, GALNT5, GATA1, GATA3, GATA4, GATA6, GCHFR, GDF15, GGPS1, GHR,
GIPC1, GLI1, GLP1R, GNAS, GOLM1, GOLPH3, GORASP1, GOT1, GPC1, GPC5, GPR42, GPR55, GPRC5A, GRK3, GRP, GSTP1, GTF2H1, GZMB, HAMP, HCLS1, HCRT, HDAC1, HDAC2, HES1, HGF,
HHAT, HHLA2, HIF1A, HK1, HMGA2, HMGN5, HMOX1, HNF1A, HNRNPA2B1, HOXB7, HOXB9, HOXC8, HPGD, HRAS, HRH2, HSP90B1, HSPA14, HSPA2, HSPA5, HSPA9, HSPD1, IAPP, IDH1, IDO2, IDUA,
IFI27, IFIT3, IFNG, IGF1, IGF2BP2, IGF2BP3, IGFBP2, IGFBP3, IGSF9, IKBKB, IKBKG, IL12A, IL13, IL1A, IL2RA, IL2RB, IL33, IL4, IL4R, IL6, IL6R, ILF2, IMMP2L, IMP3, INSM1,
INSR, IQGAP1, IRAK4, ISG15, ISG20, ITGA11, ITGB1, ITGB4, ITGB6, JADE1, KAT2A, KCNH2, KDM3A, KDM6A, KDR, KHDRBS1, KHSRP, KIT, KLF10, KLF4, KLF6, KLF9, KLK10, KLK6, KMT2D,
KRAS, KRT10, KRT19, KRT7, L1CAM, LAMTOR5, LAPTM4B, LASP1, LAT, LCN2, LEP, LGALS1, LGALS3, LGALS3BP, LGALS4, LGMN, LGR5, LHX2, LIMS1, LIN28B, LIPE, LOC105375355, LONP1, LOX, LOXL2,
LPAR2, LRG1, LRP1, LRPAP1, LTBP2, LUM, MAGEA3, MAP1S, MAP2K1, MAP2K4, MAP2K7, MAP4K5, MAPK1, MAPK12, MAPK3, MAZ, MBD2, MCL1, MCOLN1, MDH1, MDM2, MEN1, MET, MFAP1, MIA,
MIF, MME, MMP1, MMP11, MMP14, MMP7, MMP9, MMRN1, MMUT, MNAT1, MPEG1, MPP7, MRC1, MSLN, MT-CO2, MTA2, MTDH, MTOR, MTSS1, MUC1, MUC13, MUC16, MUC17, MUC2, MUC20,
MUC3A, MUC3B, MUC4, MUC5AC, MUCL3, MUTYH, MYBL2, MYC, MYO10, MYOF, NAMPT, NBR1, NCOA3, NDRG1, NECTIN1, NEDD9, NEK2, NES, NEU2, NFATC1, NFE2L2, NFKB1, NGF, NMU, NOS2,
NOTCH1, NOTCH2, NOTCH3, NOX4, NR1I3, NR4A2, NRAS, NRDC, NRP1, NSD1, NSD3, NT5C1A, NT5E, NTF4, NTN1, NTRK1, NTS, NTSR1, NUCLEOLIN, NUDT1, NUMB, NUP62, NUPR1, OCIAD1, ORM1,
P2RY2, P4HA1, PA2G4, PAFAH1B2, PAK4, PALB2, PARP1, PAX2, PCBP2, PCDH10, PCNA, PDCD1, PDCD1LG2, PDCD4, PDE4D, PDHX, PDPK1, PDX1, PDZK1, PEAK1, PENK, PF4V1, PGAM1, PGK1, PHLPP1,
PIGR, PIK3CA, PIK3CB, PIK3CD, PIK3CG, PIM1, PIN1, PKHD1, PKM, PLAC1, PLAU, PLD1, PLEC, PLEKHM1, PLG, PLIN2, PMS1, PNKD, PNPLA2, PODXL, POLE, PON1, PPARG, PPARGC1B, PPM1A,
PPP4C, PRDX1, PREX2, PRKAA1, PRKAA2, PRKAB1, PRKAR1A, PRKD1, PRL, PRLR, PRMT1, PRNP, PROM1, PRRX1, PRSS1, PSCA, PSIP1, PSMD11, PSMD9, PSMG1, PTEN, PTF1A, PTGER4, PTGS2, PTK2B,
PTPA, PTPN11, QRSL1, QSOX1, RAB27A, RAB27B, RAB2A, RABL3, RAC1, RACGAP1, RACK1, RAF1, RALGDS, RASAL2, RASSF6, RECK, REG1A, REG3G, REG4, RELA, RHOC, RICTOR, RMC1, RNASE3, RNF2,
RNF43, RNLS, RO60, ROCK1, ROCK2, ROR2, RPE65, RPL15, RPL17, RPL17-C18orf32, RPS27, RRM2, RUNX1, RUNX2, RUNX3, S100A1, S100A10, S100A11, S100A2, S100A4, S100A8, S100A9, S100B, SACK1B, SALL4,
SAV1, SCN8A, SCT, SDS, SEL1L, SEMA3C, SENP1, SERP1, SERPINB2, SERPINB5, SETD2, SFRP4, SIGLEC7, SIRT1, SIRT6, SKI, SKP2, SLC12A9, SLC16A1, SLC24A2, SLC28A3, SLC29A1, SLC2A1, SLC41A1, SLC5A5,
SLC6A14, SLC7A5, SLC8A1, SLPI, SMAD2, SMAD3, SMAD4, SMAD7, SMARCA4, SMO, SMUG1, SNAI1, SNCA, SOAT1, SOCS3, SOX18, SOX2, SOX9, SPARC, SPARCL1, SPATA2, SPG7, SPINK1, SPP1, SPPL3,
SQSTM1, SREBF1, SREBF2, SRPX2, SSRP1, SSTR4, ST6GAL1, STAT3, STIL, STIM1, STK11, STK33, STK4, STMN1, SYDE1, SYP, SYT1, TAGLN2, TAP1, TAS2R10, TAT, TBK1, TBX3, TBX4, TCF3,
TEAD1, TFAM, TFAP2A, TFAP2C, TFF1, TFIP11, TFPI2, TGFA, TGFB1, TGFBI, TGFBR1, TGFBR2, TGFBR3, TGIF1, TGM2, THAP9, THBS1, THBS2, THY1, TICAM2, TIMP1, TIMP3, TK1, TLR3, TLR4,
TLR7, TLR9, TM4SF1, TMED7, TMED7-TICAM2, TMEM238L, TMIGD2, TMPO, TNC, TNF, TNFRSF10A, TNFRSF10B, TNFRSF11B, TNFRSF1A, TNFRSF1B, TNFSF10, TNFSF13B, TNFSF4, TP53, TP63, TPBG, TPM3, TPX2, TRAF2, TRIM13,
TRIM21, TRIM29, TRPM2, TRPM8, TSLP, TSPAN1, TSPO, TTK, TTLL4, TTR, TUBB3, TUG1, TULP3, TYMS, UBD, UBE2C, UBL4A, UCHL5, UCN, ULK1, USP22, USP5, USP9X, UVRAG, VASH2,
VAV1, VAV3, VCAM1, VEGFA, VIM, VSIR, WIF1, WIPF1, WNK1, WNK2, WNT7A, WT1, WTAP, XIAP, XPO1, YAP1, YBX1, YME1L1, YY1, ZEB1, ZFP36L2, ZG16B, ZHX2, ZNRD2

Link: https://www.disgenet.org/browser/0/1/0/C1335302
